TSHZ1 (teashirt zinc finger homeobox 1)
Homo sapiens, ChEA3, ARCHS4 co-expression library

Content: the 300 genes whose expression follows the factor's most closely across public RNA-seq samples

Co-expressed genes (300):
PA2G4P3, PHF2, NPTXR, HMGN1P4, ZBTB4, GNAS, EMX1, GNB1, AHDC1, TLE5, PRRC2B, HOXB5, THRA, ADCYAP1, ATP6V1G2, FAM168A, CPE, CHD3, CIC, ATN1, GNAO1, GDI1, ADD1, SKI, DNAJB2,
MTSS2, PTPRN2, HIPK2, ATP9A, CDK5R2, ZNF609, HOXD9, MXRA7, NLGN2, ADGRA2, PKD1, CBX7, CLIP3, KLF13, ZBTB18, SIK2, SCAMP5, ATP2B4, RASA4, SLC35E2B, PI4KA, MLLT6, ZMIZ1, CHGA, ZZEF1,
PIP5K1C, DAB2IP, MEF2D, ACAP3, CLSTN1, NRXN2, GABBR1, SEPTIN3, NFIX, STMN3, PRDX1, GTF2IP4, MAPT, RAN, NFIC, JPH4, TNPO2, SBF1, WDTC1, AKT3, SCG3, ERO1B, HECTD4, ZCCHC24, MLLT1,
NCAM1, RERE, PSMB1, SMPD1, MAPK8IP3, WNK1, NPIPA1, PPP1R9B, DUSP8, SPTAN1, EPB41L1, TOM1L2, SRRM2, MPRIP, IDS, KIF1A, ZC3H7B, WDR82, CTIF, GLS, PLCXD3, FAM222A, CD99L2, APBB1, GPSM1,
MTCL2, CBX6, CTBP1, ADGRL1, PRKACA, NFASC, APBA2, LENG8, DYNLL2, DNAJC5, ADAM33, CREBBP, ZCCHC14, MADD, PSMA3, MAB21L2, BACE1, AKAP11, SH3PXD2A, IQSEC1, MEGF8, ARHGAP35, SNRPC, MAPK8IP1, GNG5,
PSMA2, MCF2L, SSBP1, RAB11FIP3, INSM1, APC2, SPOCK2, PRR12, TIMP2, ABAT, NKX6-3, SYT7, CELF3, NYAP1, PSMA4, SMARCA2, CLSTN3, SEZ6L2, SUN2, RAB6B, MEIS2, RAB5B, SNPH, RAP1GAP2, PDX1,
SSTR1, CRTC1, ATP8B2, AGAP1, SNRPB, UBE2QL1, ZSWIM8, TNK2, FAM219A, ARHGAP21, IQSEC3, DLG4, ZER1, FBRSL1, KAT6A, NPM1, TOMM5, MRPL11, FAM168B, MAN1A2, PAFAH1B1, KNDC1, CAMTA2, DIP2C, STX19,
CNTNAP1, ILF2, PSMA7, ABR, SOWAHA, CALM3, BRSK1, PSMA6, TGOLN2, GIT1, SREBF2, SRCAP, CACNA2D1, STXBP1, GATAD2B, PALM, VWA5B2, ZNF618, TAOK2, ZFP42, RTL5, CKS1B, LRP3, KIF3C, UNC13A,
SV2A, HNRNPUL2, SINHCAF, RALGDS, HOXB8, KMT2D, CADM3, SF1, SPEN, BTBD2, NEURL1, INS, PPP2R5B, SGSM2, DIRAS1, KIF5C, ACVR1B, BSN, MGAT3, B3GAT1, SYNGAP1, ZMIZ2, HOXC6, ARNT2, NMNAT2,
BCL2L2, CORO2B, DTX3, H2AZ1, KMT2A, CADM4, DDX17, APP, NDFIP1, PHF21A, ARL4C, PDGFRB, EIF6, ACVR1C, PCSK2, PAICS, RETREG2, TRIM8, CDC42BPB, MINK1, PHB1, RUNDC3A, ZNF358, CDC123, CLIP2,
TEF, SNAP91, MAP1A, RPL39L, NSG2, NOP10, GAS7, SLC16A1, FXYD2, VRTN, MAGEE1, ARHGEF25, PTPN23, PCSK1N, APLP1, SIM1, MYT1, LRRC4B, PARM1, MAPRE3, ARHGEF9, FAM131B, EVI5L, CNIH2, SLC30A8,
TUBGCP6, CRIPTO, KCNMA1, RNF144A, PPP3R1, BRSK2, RPRD2, PTPRN, CCT2, SLC8A2, KBTBD11, CLIC1, TMX4, SMS, PIK3R2, HMGB3P1, LRP1, ARHGEF11, ABCA2, STOML2, SNRPG, SNRPD1, PACS2, TPPP, NISCH
